Organism: Mus musculus
Source: miEAA, miRTarBase mature

microRNAs (19):
mmu-miR-10a-5p mmu-miR-10b-5p mmu-miR-1192 mmu-miR-1195 mmu-miR-1199-5p mmu-miR-1946a mmu-miR-3082-5p mmu-miR-3089-5p mmu-miR-339-5p mmu-miR-431-5p mmu-miR-495-3p mmu-miR-5126 mmu-miR-546 mmu-miR-665-3p mmu-miR-669e-5p mmu-miR-694 mmu-miR-706 mmu-miR-709 mmu-miR-804

microRNA set: Kdelc2
